Disease: Wilms Tumor 7
Species: Rattus norvegicus
Database: Rat Genome Database disease ontology annotations
Description: A Wilms tumor characterized by an uncommon monomorphic epithelial histology, familial association, a distinctive gene expression pattern referred to as 'S1,' early age of diagnosis, and excellent prognosis. Conferred by heterozygous mutation in the TRIM28 gene on chromosome 19q13.
Identifier: DOID:9009381
Synonyms: WT7
Parent terms: is a hereditary Wilms' tumor
Evidence codes: ISO sequence orthology

Genes annotated directly (1):
- Trim28 (tripartite motif-containing 28): ISO from OMIM; ISO from ClinVar PMID:25741868
